Organism: Danio rerio
Source: Alliance of Genome Resources disease annotations
Evidence codes: IEA electronic annotation

Associated genes (1):
- znf341 (zinc finger protein 341): implicated via orthology, IEA based on ZNF341 (Hsa)

Disease: autosomal recessive hyper-IgE syndrome 3 with recurrent infections
A hyper IgE syndrome that has material basis in homozygous mutation in the ZNF341 gene on chromosome 20q11.
Identifier: DOID:0080595
Synonyms: HIES3; hyper IgE recurrent infection syndrome 3; hyper-IgE recurrent infection syndrome 3, autosomal recessive; ZNF341-RELATED CONDITION; ZNF341-RELATED DISORDERS
Parent terms: is a autosomal recessive disease; is a hyper IgE syndrome
